Organism: Bos taurus
Source: Gene Ontology annotations
Aspect: molecular function
Evidence codes: IEA electronic annotation

Genes annotated directly (1):
- NUDT18 (nudix hydrolase 18): enables, IEA

GO term: 8-hydroxy-dADP phosphatase activity
Catalysis of the reaction: 8-hydroxy-dADP + H2O = 8-hydroxy-dAMP + phosphate.
Identifier: GO:0044717
Parent terms: is a nucleoside diphosphate phosphatase activity
